Organism: Mus musculus
Source: miEAA, miRWalk GO mature

microRNAs (3):
- mmu-miR-7b-5p
- mmu-miR-9-5p
- mmu-miR-124-3p

microRNA set: GO0007341 penetration of zona pellucida
